Organism: Homo sapiens
Source: Enrichr library Rummagene transcription factors
Set type: gene sets mined from supplementary tables of open-access papers
Resource: https://rummagene.com/

Genes (18):
TERF2 NR3C1 POLD1 GDF11 NFE2L2 IL7R STAT5A BLM FEN1 TXN HIF1A TOP2A HELLS PPARA RPA1 IGFBP3 EIF5A2 BRCA2

Set: PMC6283862-41388 2018 370 MOESM14 ESM.xlsx-NANOG-NANOG NANOG
Study: PMC6283862
